calcium-dependent phospholipid binding
Homo sapiens, Gene Ontology annotations

Binding to a phospholipid, a class of lipids containing phosphoric acid as a mono- or diester, in the presence of calcium.

Identifier: GO:0005544
Parent terms: is a phospholipid binding
Aspect: molecular function
Evidence codes: IBA biological aspect of ancestor; IDA direct assay; IEA electronic annotation; IMP mutant phenotype; ISS sequence or structural similarity; NAS non-traceable author statement; TAS traceable author statement

Genes annotated directly (26):
- ANXA13 (annexin A13): enables, IDA PMID:27676605; IEA; IBA
- CPNE1 (copine 1): enables, TAS PMID:9430674; IEA; IBA
- PLA2G4B (phospholipase A2 group IVB): enables, NAS PMID:10085124; IBA
- SYT1 (synaptotagmin 1): enables, TAS PMID:12526776; ISS; IBA; IEA
- FER1L6 (fer-1 like family member 6): enables, ISS; IEA
- SYT2 (synaptotagmin 2): enables, ISS; IBA
- DYSF (dysferlin): enables, IMP PMID:11959863
- SYTL3 (synaptotagmin like 3): enables, IEA
- DOC2B (double C2 domain beta): enables, ISS
- RPH3A (rabphilin 3A): enables, ISS
- SYT5 (synaptotagmin 5): enables, IBA; IEA
- SYT4 (synaptotagmin 4): enables, IBA; IEA
- C2CD5 (C2 calcium dependent domain containing 5): enables, IDA PMID:21907143; IEA; IBA
- SYT7 (synaptotagmin 7): enables, NAS PMID:12526776; IEA; ISS; IBA
- ANXA8 (annexin A8): enables, IDA PMID:16638567; IDA PMID:2530088; IEA; IBA
- ANXA4 (annexin A4): enables, IDA PMID:2138016; NAS PMID:2970257; IEA; IBA
- SYT3 (synaptotagmin 3): enables, NAS PMID:12526776; IBA
- PCLO (piccolo presynaptic cytomatrix protein): enables, ISS
- CPNE3 (copine 3): enables, TAS PMID:11041869; IDA PMID:20010870; IDA PMID:9430674; IEA; 1 more
- ANXA2 (annexin A2): enables, IDA PMID:2138016; IEA; IBA
- ESYT2 (extended synaptotagmin 2): enables, IDA PMID:17360437; IBA
- ANXA1 (annexin A1): enables, IDA PMID:2138016; IEA; IBA
- ANXA6 (annexin A6): enables, IDA PMID:2138016; IEA; IBA
- PLA2G4A (phospholipase A2 group IVA): enables, IDA PMID:9665851; IBA
- ANXA5 (annexin A5): enables, IDA PMID:2138016; IEA; IBA
- ANXA3 (annexin A3): enables, IDA PMID:2138016; IDA PMID:2138632; IEA; IBA

Genes annotated directly: enables, IBA (15):
- ESYT1 (extended synaptotagmin 1)
- ESYT3 (extended synaptotagmin 3)
- PLA2G4C (phospholipase A2 group IVC)
- PLA2G4D (phospholipase A2 group IVD)
- PLA2G4E (phospholipase A2 group IVE)
- PLA2G4F (phospholipase A2 group IVF)
- SYT10 (synaptotagmin 10)
- SYT11 (synaptotagmin 11)
- SYT12 (synaptotagmin 12)
- SYT13 (synaptotagmin 13)
- SYT15 (synaptotagmin 15)
- SYT15B (synaptotagmin 15B)
- SYT17 (synaptotagmin 17)
- SYT8 (synaptotagmin 8)
- SYT9 (synaptotagmin 9)

Genes annotated directly: enables, IEA; IBA (13):
ANXA10 ANXA11 ANXA2P2 ANXA7 ANXA8L1 ANXA9 CPNE2 CPNE4 CPNE5 CPNE6 CPNE7 CPNE8 CPNE9

Shown not to apply (4):
- MCTP1 (multiple C2 and transmembrane domain containing 1): enables, IDA PMID:15528213
- MCTP2 (multiple C2 and transmembrane domain containing 2): enables, IDA PMID:15528213
- SYT11 : enables, ISS
- SYT6 (synaptotagmin 6): enables, IDA PMID:7791877

Complexes and other annotated entities (2):
- AHNAK - Annexin A2 - S100-A10 complex: enables, IDA PMID:2138016
- Annexin A2 - S100-A10 complex: enables, IDA PMID:2138016
